Organism: Canis lupus familiaris
Source: Gene Ontology annotations
Aspect: biological process
Evidence codes: IEA electronic annotation

Genes annotated directly (1):
- KIF19 (kinesin family member 19): involved in, IEA

GO term: axonemal microtubule depolymerization
The removal of tubulin heterodimers from one or both ends of an axonemal microtubule. An axonemal microtubule is a microtubule in the axoneme of a cilium or flagellum; an axoneme contains nine modified doublet microtubules surrounding a pair of single microtubules.
Identifier: GO:0060404
Parent terms: is a cytoplasmic microtubule depolymerization; is a cilium disassembly
